# protein K11-linked deubiquitination

Organism: Candida albicans SC5314
Source: Gene Ontology annotations
Aspect: biological process
Evidence codes: IEA electronic annotation

A protein deubiquitination process in which a K11-linked ubiquitin chain, i.e. a polymer of ubiquitin formed by linkages between lysine residues at position 11 of the ubiquitin monomers, is removed from a protein.

Genes annotated directly (2):
- CAALFM_C210050WA (ubiquitin-specific protease): acts upstream of or within, IEA
- UBP13 (ubiquitin-specific protease): acts upstream of or within, IEA

Identifier: GO:0035871
Synonyms: protein K11-linked deubiquitinylation; protein K11-linked deubiquitylation
Parent terms: is a protein deubiquitination
